overload
Homo sapiens, Harmonizome dataset GeneRIF Biological Term Annotations

Set type: biological term
Association: gene-biological term associations from literature-supported statements describing functions of genes
Measurement: association by literature curation

Genes (93):
ACVR1C, AGTR1, ALAS2, APOE, APP, ATP2A2, ATP7A, ATP7B, BCS1L, BMP6, CALHM1, CFH, CFLAR, CHIT1, CMYA5, CTSK, CUBN, CYBRD1, DGUOK, EDN1, EIF2AK2, FGF23, FTH1, FTL, GDF15,
GDF3, GLRX5, GNA11, GOLM1, GSTM1, H19, HAMP, HBB, HFE, HJV, HMOX1, HSPB8, ID1, IL1B, IL33, MAP3K7, MAPK1, MAPK14, MAPK7, MAPK8, MCOLN2, MICU1, MIR24-1, MIR485, MTOR,
MUC5AC, NLRP3, NPPA, NPPB, P2RX7, PDE5A, PDGFA, PDGFB, PLA2G4A, PPARG, PPARGC1A, PPARGC1B, RAB27A, RTN3, RYR1, RYR2, SDHA, SERPINA1, SLC11A2, SLC31A1, SLC40A1, SLC8A1, SLC9A1, SMAD7, SOD2,
STC1, TF, TFR2, TGFB1, TLN1, TLN2, TLR4, TMPRSS6, TNNI3, TRAP1, TRPC3, TRPC5, TRPC6, TRPM2, TRPV6, UCP2, UFM1, UMOD
